NUDT7
Homo sapiens, miEAA, miRTarBase mature

microRNAs (62):
- hsa-miR-1273h-5p
- hsa-miR-1827
- hsa-miR-194-5p
- hsa-miR-204-5p
- hsa-miR-211-5p
- hsa-miR-214-5p
- hsa-miR-24-3p
- hsa-miR-30b-3p
- hsa-miR-30c-1-3p
- hsa-miR-30c-2-3p
- hsa-miR-3122
- hsa-miR-3171
- hsa-miR-3190-5p
- hsa-miR-3192-3p
- hsa-miR-3689a-3p
- hsa-miR-3689b-3p
- hsa-miR-3689c
- hsa-miR-379-3p
- hsa-miR-3913-5p
- hsa-miR-3926
- hsa-miR-3938
- hsa-miR-411-3p
- hsa-miR-4284
- hsa-miR-4464
- hsa-miR-4470
- hsa-miR-4502
- hsa-miR-450a-1-3p
- hsa-miR-4649-3p
- hsa-miR-4722-5p
- hsa-miR-4748
- hsa-miR-4755-5p
- hsa-miR-4762-3p
- hsa-miR-4768-3p
- hsa-miR-4780
- hsa-miR-4786-5p
- hsa-miR-4804-3p
- hsa-miR-5006-3p
- hsa-miR-548ac
- hsa-miR-548as-3p
- hsa-miR-548bb-3p
- hsa-miR-548d-3p
- hsa-miR-548h-3p
- hsa-miR-548s
- hsa-miR-548z
- hsa-miR-590-3p
- hsa-miR-623
- hsa-miR-627-3p
- hsa-miR-6513-5p
- hsa-miR-6514-3p
- hsa-miR-6779-5p
- hsa-miR-6780a-5p
- hsa-miR-6780b-3p
- hsa-miR-6788-5p
- hsa-miR-6808-5p
- hsa-miR-6811-3p
- hsa-miR-6847-3p
- hsa-miR-6849-3p
- hsa-miR-6893-5p
- hsa-miR-7162-3p
- hsa-miR-887-5p
- hsa-miR-940
- hsa-miR-942-3p
